Organism: Rattus norvegicus
Source: miEAA, GO Annotations indirect mature

microRNAs (1):
rno-miR-21-3p

microRNA set: negative regulation of ERBB4 signaling pathway (GO:0120154)
